Compound: PD168460
Species: Homo sapiens
Database: Probes & Drugs

Targets (4):
- MAOB (monoamine oxidase B): biochemical pActivity 4.79
- MAOA (monoamine oxidase A): biochemical pActivity 4.53
- BCHE (butyrylcholinesterase): covalent; biochemical pActivity 4.9
- ACHE (acetylcholinesterase (Yt blood group)): biochemical pActivity 4.97
